GO term: negative regulation of protein oligomerization
Species: Gallus gallus
Database: Gene Ontology annotations
Description: Any process that stops, prevents, or reduces the frequency, rate or extent of protein oligomerization.
Identifier: GO:0032460
Synonyms: down regulation of protein oligomerization; down-regulation of protein oligomerization; downregulation of protein oligomerization
Parent terms: is a negative regulation of protein-containing complex assembly; is a regulation of protein oligomerization
Regulates: negatively regulates protein complex oligomerization
Child terms with annotated genes: negative regulation of protein homooligomerization (2)
Aspect: biological process
Evidence codes: IEA electronic annotation

Genes annotated directly (1):
- EP300 (E1A binding protein p300): involved in, IEA

Further genes annotated to more specific terms (2):
- JMJD6 (arginine demethylase and lysine hydroxylase)
- VPS35 (VPS35 retromer complex component)
